Organism: Homo sapiens
Source: Enrichr library HuBMAP ASCTplusB augmented 2022
Set type: marker genes of a cell type
Resource: https://hubmapconsortium.github.io/ccf-asct-reporter/

Genes (103):
AC004381.8 ACSM1 ADGRE1 ADGRG3 AIFM3 AMFR ANKRD18A APOBR AZU1 C3AR1 CALR CCNA1 CD34 CD93 CEBPA CEBPE CFD CLEC11A CLEC12A CLEC12B CLEC1B CLEC5A COL23A1 CST7 CSTA
CTB-133G6.1 CTSG EEF1A1 EEF1G EIF5A ELANE EPX F13A1 FCGR1A FUT4 GFI1 GHRL HAL HCK HNRNPA1 HNRNPL HRH2 ITGAM KCNK5 LGALS12 LONRF3 LPO LRG1 LYZ M1AP
MCEMP1 MNDA MPO MROH6 MS4A3 MTA2 NFAM1 NKG7 OSCAR OSM P2RY2 PIWIL4 PLB1 PLPPR3 PPP1R27 PRG2 PROK2 PRRT4 PRTN3 PTMA RAB44 RBMS1P1 RETN RGCC RNASE2
RNASE3 RP11-392E22.9 RPL13A RPL15 RPL23 RPL27 RPL27A RPL3 RPL32 RPL37A RPS11 RPS18 RPS25 RPS3 S100A9 S100P SERPINB10 SIRPB2 SLC22A4 SON STAB1 STAR SUCNR1 TLR2 TREM1
TRGC1 TSPOAP1 VSTM1

Gene list: Granulocyte-Macrophage Progenitor Cell (GMP) - Bone Marrow
